Organism: Homo sapiens
Source: Rat Genome Database disease ontology annotations
Evidence codes: EXP inferred from experiment; IAGP association of genotype and phenotype

Genes annotated directly (24):
- KBTBD13 (kelch repeat and BTB domain containing 13): IAGP from ClinVar PMID:25741868
- FGD4 (FYVE, RhoGEF and PH domain containing 4): IAGP from ClinVar PMID:25741868
- SPTLC1 (serine palmitoyltransferase long chain base subunit 1): IAGP from ClinVar PMID:11242114
- MPZ (myelin protein zero): IAGP from ClinVar PMID:10071056
- POLR3A (RNA polymerase III subunit A): IAGP from ClinVar PMID:21855841
- HNF1A (HNF1 homeobox A): IAGP from ClinVar PMID:25741868
- MME (membrane metalloendopeptidase): IAGP from ClinVar PMID:25741868
- PMP22 (peripheral myelin protein 22): EXP from CTD PMID:12427913
- CAPN1 (calpain 1): IAGP from ClinVar PMID:17576681; IAGP from ClinVar PMID:25741868
- CACNA1A (calcium voltage-gated channel subunit alpha1 A): IAGP from ClinVar PMID:28492532
- MT-TK (mitochondrially encoded tRNA lysine): IAGP from ClinVar PMID:12784281
- ANK2 (ankyrin 2): IAGP from ClinVar PMID:18790697
- SORD (sorbitol dehydrogenase): IAGP from ClinVar PMID:25741868
- PKP2 (plakophilin 2): IAGP from ClinVar PMID:15489853
- SCN10A (sodium voltage-gated channel alpha subunit 10): IAGP from ClinVar PMID:25741868
- PKD2 (polycystin 2, transient receptor potential cation channel): IAGP from ClinVar PMID:25741868
- RAC1 (Rac family small GTPase 1): IAGP from ClinVar PMID:25741868
- RYR1 (ryanodine receptor 1): IAGP from ClinVar PMID:20583297
- EDA (ectodysplasin A): IAGP from ClinVar PMID:16583127
- TNXB (tenascin XB): IAGP from ClinVar PMID:25741868
- SPG7 (SPG7 matrix AAA peptidase subunit, paraplegin): IAGP from ClinVar PMID:16534102
- MT-ND6 (mitochondrially encoded NADH dehydrogenase 6): IAGP from ClinVar PMID:25741868
- SLC20A2 (solute carrier family 20 member 2): IAGP from ClinVar PMID:16199547; IAGP from ClinVar PMID:25741868
- INS (insulin): EXP from CTD PMID:9861226

Disease: Paresthesia
Subjective cutaneous sensations (e.g., cold, warmth, tingling, pressure, etc.) that are experienced spontaneously in the absence of stimulation.
Identifier: DOID:9003242
Synonyms: Distal Paresthesia; distal paresthesias; Dysesthesia; Dysesthesias; Formication; Formications
Parent terms: is a Somatosensory Disorders
